Set: Proteins Involved in Cystic Kidney Disease
Species: Homo sapiens
Database: Enrichr library Elsevier Pathway Collection
Set type: genes taking part in a curated pathway
Resource: http://www.transgene.ru/disease-pathways/

Genes (30):
- ANKS6 (ankyrin repeat and sterile alpha motif domain containing 6)
- BCL2 (BCL2 apoptosis regulator)
- BIRC5 (baculoviral IAP repeat containing 5)
- CDC42 (cell division cycle 42)
- CEP290 (centrosomal protein 290)
- CTNNB1 (catenin beta 1)
- DNAAF1 (dynein axonemal assembly factor 1)
- EDN1 (endothelin 1)
- FAT4 (FAT atypical cadherin 4)
- GLIS3 (GLIS family zinc finger 3)
- HNF1B (HNF1 homeobox B)
- IFT20 (intraflagellar transport 20)
- IFT80 (intraflagellar transport 80)
- INVS (inversin)
- KIF3A (kinesin family member 3A)
- MKS1 (MKS transition zone complex subunit 1)
- MXI1 (MAX interactor 1, dimerization protein)
- MYC (MYC proto-oncogene, bHLH transcription factor)
- NEK1 (NIMA related kinase 1)
- NEK8 (NIMA related kinase 8)
- NPHP1 (nephrocystin 1)
- NPHP3 (nephrocystin 3)
- NPHP4 (nephrocystin 4)
- PKD1 (polycystin 1, transient receptor potential channel interacting)
- PTGS2 (prostaglandin-endoperoxide synthase 2)
- RET (ret proto-oncogene)
- SPRY2 (sprouty RTK signaling antagonist 2)
- TMEM67 (transmembrane protein 67)
- TSC1 (TSC complex subunit 1)
- WWTR1 (WW domain containing transcription regulator 1)
